MP:0000172 abnormal bone marrow cell number
Mus musculus, Enrichr library MGI Mammalian Phenotype 2017

Set type: genes associated with a phenotype

Genes (14):
Bnip3l, Ar, Ptpn2, Il2, Ncor2, Spta1, Ndfip1, Slc4a1, Flt3, Zfpm1, Btk, Esr1, Alox15, Ptch2
